BL6388 (CREB1)
Homo sapiens, Harmonizome dataset NURSA Protein Complexes

Set type: protein complex
Association: protein-protein complex associations by identification of protein in complex recovered using IP-MS
Measurement: protein complex by immuno-precipitation followed by mass spectrometry

Genes (52):
- SMARCE1 (SWI/SNF related BAF chromatin remodeling complex subunit E1)
- MED27 (mediator complex subunit 27)
- MED25 (mediator complex subunit 25)
- RFC2 (replication factor C subunit 2)
- CCT4 (chaperonin containing TCP1 subunit 4)
- HSPA6 (heat shock protein family A (Hsp70) member 6)
- MED18 (mediator complex subunit 18)
- HSPA1B (heat shock protein family A (Hsp70) member 1B)
- PRKDC (protein kinase, DNA-activated, catalytic subunit)
- MED30 (mediator complex subunit 30)
- UBQLN1 (ubiquilin 1)
- MED15 (mediator complex subunit 15)
- FHL3 (four and a half LIM domains 3)
- MED16 (mediator complex subunit 16)
- NAT10 (N-acetyltransferase 10)
- EXOSC6 (exosome component 6)
- EXOSC10 (exosome component 10)
- TUBB4B (tubulin beta 4B class IVb)
- MED24 (mediator complex subunit 24)
- ATF1 (activating transcription factor 1)
- TOP2A (DNA topoisomerase II alpha)
- TUBB (tubulin beta class I)
- TUBB2A (tubulin beta 2A class IIa)
- DCD (dermcidin)
- MED4 (mediator complex subunit 4)
- HSPA5 (heat shock protein family A (Hsp70) member 5)
- CDK19 (cyclin dependent kinase 19)
- NUP214 (nucleoporin 214)
- MED14 (mediator complex subunit 14)
- RFC3 (replication factor C subunit 3)
- MLX (MAX dimerization protein MLX)
- MED29 (mediator complex subunit 29)
- MED20 (mediator complex subunit 20)
- MED12 (mediator complex subunit 12)
- HSPA2 (heat shock protein family A (Hsp70) member 2)
- TUBA1C (tubulin alpha 1c)
- XRCC5 (X-ray repair cross complementing 5)
- MED8 (mediator complex subunit 8)
- HSPA8 (heat shock protein family A (Hsp70) member 8)
- MED17 (mediator complex subunit 17)
- SEC31A (SEC31 homolog A, COPII component)
- MED1 (mediator complex subunit 1)
- MKI67 (marker of proliferation Ki-67)
- LMNA (lamin A/C)
- MED13 (mediator complex subunit 13)
- XRCC6 (X-ray repair cross complementing 6)
- TUBB6 (tubulin beta 6 class V)
- CREB1 (cAMP responsive element binding protein 1)
- MED23 (mediator complex subunit 23)
- CREM (cAMP responsive element modulator)
- RPA1 (replication protein A1)
- TUBA3E (tubulin alpha 3e)
